# exudative vitreoretinopathy

Organism: Homo sapiens
Source: Alliance of Genome Resources disease annotations
Evidence codes: IEA electronic annotation

A retinal vascular disease characterized by the prevention of blood vessel formation at the edges of the retina and the hemorrhage of the blood vessels in the retina.

Associated genes (8):
- FZD4 (frizzled class receptor 4): implicated via orthology, IEA based on Fzd4 (Mmu), fzd4 (Dre)
- ZNF408 (zinc finger protein 408): implicated via orthology, IEA based on znf408 (Dre)
- TSPAN12 (tetraspanin 12): implicated via orthology, IEA based on Tspan12 (Mmu)
- CAPSL (calcyphosine like): implicated via orthology, IEA based on Capsl (Mmu)
- LRP5 (LDL receptor related protein 5): implicated via orthology, IEA based on Lrp5 (Mmu)
- CTNNB1 (catenin beta 1): implicated via orthology, IEA based on Ctnnb1 (Mmu)
- NDP (norrin cystine knot growth factor NDP): implicated via orthology, IEA based on Ndp (Mmu)
- CDH5 (cadherin 5): implicated via orthology, IEA based on Cdh5 (Mmu)

Identifier: DOID:0050535
Synonyms: familial exudative vitreoretinopathy; FEVR
Parent terms: is a retinal vascular disease; is a Hereditary Eye Diseases; is a Eye Abnormalities
Child terms with annotated genes: exudative vitreoretinopathy 7 (1); exudative vitreoretinopathy 5 (1); exudative vitreoretinopathy 6 (1); exudative vitreoretinopathy 4 (1); exudative vitreoretinopathy 1 (1); X-linked exudative vitreoretinopathy 2 (1)
